# platelet-derived growth factor alpha-receptor activity

Organism: Xenopus laevis
Source: Gene Ontology annotations
Aspect: molecular function
Evidence codes: IEA electronic annotation

Combining with platelet-derived growth factor isoform PDGF-AA, PDGF-BB or PDGF-AB to initiate a change in cell activity.

Genes annotated directly (2):
- pdgfra.S (platelet derived growth factor receptor alpha S homeolog): enables, IEA
- pdgfra.L (platelet derived growth factor receptor alpha L homeolog): enables, IEA

Identifier: GO:0005018
Synonyms: alphaPDGF receptor activity; PDGF alpha-receptor activity
Parent terms: is a platelet-derived growth factor receptor activity
